Organism: Rattus norvegicus
Source: Gene Ontology annotations
Aspect: molecular function
Evidence codes: IEA electronic annotation; ISO sequence orthology

Genes annotated directly (2):
- Med1 (mediator complex subunit 1): enables, IEA; ISO
- Prox1 (prospero homeobox 1): enables, IEA; ISO

Genes annotated directly: enables, ISO (5):
- Cited1 (Cbp/p300 interacting transactivator with ED-rich tail 1)
- Cited2 (Cbp/p300 interacting transactivator with ED-rich tail 2)
- Pparg (peroxisome proliferator-activated receptor gamma)
- Rxra (retinoid X receptor alpha)
- Spon1 (spondin 1)

GO term: LBD domain binding
Binding to a protein's ligand binding domain (LBD) domain, found in nuclear receptors. In general, the LBDs consist of three layers comprised of twelve alpha-helices and several beta-strands that are organized around a lipophilic ligand-binding pocket.
Identifier: GO:0050693
Synonyms: ligand binding domain binding
Parent terms: is a protein domain specific binding
